Set: PMC3102668-pone.0019774.s020.xls-LR2 Vs LR1-up Regulation-Human Gene
Species: Homo sapiens
Database: Enrichr library Rummagene signatures
Study: PMC3102668
Set type: gene sets mined from supplementary tables of open-access papers
Resource: https://rummagene.com/

Labelled up (77):
MYOM1, MAN1B1, EPHX1, TGFB2, NDUFS1, INPPL1, SGCD, NDUFA10, MLLT3, NOP14, ECI1, DHX15, HADHB, CCT4, VDAC1, FOXK2, TYMS, UBE2J2, NDUFS8, SNF8, NCAPG2, HSPB2, MAP1LC3A, UBXN4, PICALM,
NAPA, HNRNPUL1, HSF2, PITPNB, NDUFAB1, PDCD2, NDUFB7, ARPC1B, G3BP2, RSRC1, COL6A1, DDAH2, ELOF1, TPRKB, KDELR3, HSPB1, AIFM1, DECR2, SLC31A2, PABPC4, BAG1, CMTM3, EXOSC5, UBA3, TERF2IP,
SLBP, FANCG, ADI1, NDUFS4, HSPB7, PINK1, ASNS, LDHA, SFT2D1, RNASEK, LAMB1, TXN2, DAG1, FLNC, EIF4H, HACD1, PDLIM7, DERL2, ARL6IP5, PAIP1, PDCD5, SCAP, HNRNPDL, ARF6, PDHB,
HSPB3, LUC7L3
